# CTA-373H7.7

Organism: Homo sapiens
Source: miEAA, NPInter mature

microRNAs (1):
hsa-miR-190b-5p
